Gene set: MP_SHINY_FUR
Species: Mus musculus
Database: MSigDB 2026.2.Mm, Mammalian Phenotype Ontology
Description: fur with a glossy or glistening appearance
Exact source: MP:0000411

Members (6):
Tmem79, Tbc1d20, Tyr, Foxq1, Edar, Krt33a
